Organism: Homo sapiens
Source: Gene Ontology annotations
Aspect: biological process
Evidence codes: ISS sequence or structural similarity

Genes annotated directly (1):
- RORC (RAR related orphan receptor C): involved in, ISS

Further genes annotated to more specific terms (2):
ARTN, RET

GO term: Peyer's patch development
The process whose specific outcome is the progression of Peyer's patches over time, from their formation to the mature structure. Peyer's patches are typically found as nodules associated with gut epithelium with distinct internal structures including B- and T-zones for the activation of lymphocytes.
Identifier: GO:0048541
Parent terms: is a mucosa-associated lymphoid tissue development
Child terms with annotated genes: Peyer's patch morphogenesis (2)
